ELFN1-AS1
Homo sapiens, Enrichr library lncHUB lncRNA Co-Expression

Set type: genes whose expression correlates most with the named gene across public RNA-seq samples
Resource: https://amp.pharm.mssm.edu/lnchub/

Genes (100):
- RPS17 (ribosomal protein S17)
- PRELID1 (PRELI domain containing 1)
- PPP1R35 (protein phosphatase 1 regulatory subunit 35)
- ADAP1 (ArfGAP with dual PH domains 1)
- EEF1B2 (eukaryotic translation elongation factor 1 beta 2)
- UTP14A (UTP14A small subunit processome component)
- CTU1 (cytosolic thiouridylase subunit 1)
- ANO9 (anoctamin 9)
- RPS26 (ribosomal protein S26)
- PARS2 (prolyl-tRNA synthetase 2, mitochondrial)
- CYC1 (cytochrome c1)
- RPL12 (ribosomal protein L12)
- RPL39 (ribosomal protein L39)
- ADISSP (adipose secreted signaling protein)
- UQCC3 (ubiquinol-cytochrome c reductase complex assembly factor 3)
- FASTKD4 (FASTK mitochondrial RNA regulator 4)
- RPS15 (ribosomal protein S15)
- PPIA (peptidylprolyl isomerase A)
- ZNF593 (zinc finger protein 593)
- RPS29 (ribosomal protein S29)
- RPL27A (ribosomal protein L27a)
- HPDL (4-hydroxyphenylpyruvate dioxygenase like)
- SIGMAR1 (sigma receptor chaperone 1)
- TRAP1 (TNF receptor associated protein 1)
- MARS2 (methionyl-tRNA synthetase 2, mitochondrial)
- RPS10-NUDT3 (RPS10-NUDT3 readthrough)
- AHCY (adenosylhomocysteinase)
- RPL35 (ribosomal protein L35)
- RPS28 (ribosomal protein S28)
- TOMM5 (translocase of outer mitochondrial membrane 5)
- SAXO5 (stabilizer of axonemal microtubules 5)
- UFSP1 (UFM1 specific peptidase 1)
- COMTD1 (catechol-O-methyltransferase domain containing 1)
- TMEM238 (transmembrane protein 238)
- RPL32 (ribosomal protein L32)
- NTHL1 (nth like DNA glycosylase 1)
- RPS7 (ribosomal protein S7)
- MRPS2 (mitochondrial ribosomal protein S2)
- LSM7 (LSM7 homolog, U6 small nuclear RNA and mRNA degradation associated)
- RPL37 (ribosomal protein L37)
- C8orf82 (chromosome 8 open reading frame 82)
- TFAP4 (transcription factor AP-4)
- PA2G4 (proliferation-associated 2G4)
- CLDN3 (claudin 3)
- PAM16 (presequence translocase associated motor 16)
- PUS1 (pseudouridine synthase 1)
- RPIA (ribose 5-phosphate isomerase A)
- FBXL6 (F-box and leucine rich repeat protein 6)
- TIMCC (TIM double twin CX3C motif chaperone)
- PRR7 (proline rich 7, synaptic)
- RPUSD1 (RNA pseudouridine synthase domain containing 1)
- GPR35 (G protein-coupled receptor 35)
- PTGES2 (prostaglandin E synthase 2)
- RPL29 (ribosomal protein L29)
- RPS2 (ribosomal protein S2)
- RPS21 (ribosomal protein S21)
- TOP1MT (DNA topoisomerase I mitochondrial)
- MMEL1 (membrane metalloendopeptidase like 1)
- RPL13 (ribosomal protein L13)
- SLC39A4 (solute carrier family 39 member 4)
- SLC29A2 (solute carrier family 29 member 2)
- ATP5MF (ATP synthase membrane subunit f)
- UXT (ubiquitously expressed prefoldin like chaperone)
- BOLA2 (bolA family member 2)
- RPL28 (ribosomal protein L28)
- RPL36A (ribosomal protein L36a)
- BOLA2-SMG1P6 (BOLA2-SMG1P6 readthrough)
- KRTCAP3 (keratinocyte associated protein 3)
- SAMD10 (sterile alpha motif domain containing 10)
- PDSS1 (decaprenyl diphosphate synthase subunit 1)
- RPL37A (ribosomal protein L37a)
- ASCL2 (achaete-scute family bHLH transcription factor 2)
- RPL23A (ribosomal protein L23a)
- TMEM160 (transmembrane protein 160)
- MRPL12 (mitochondrial ribosomal protein L12)
- EXOSC4 (exosome component 4)
- ZP3 (zona pellucida glycoprotein 3)
- TRABD2A (TraB domain containing 2A)
- YDJC (YdjC chitooligosaccharide deacetylase homolog)
- MRPL4 (mitochondrial ribosomal protein L4)
- CDX2 (caudal type homeobox 2)
- TRIM39-RPP21 (TRIM39-RPP21 readthrough)
- DNAAF5 (dynein axonemal assembly factor 5)
- ZNF771 (zinc finger protein 771)
- CDX1 (caudal type homeobox 1)
- RPL10 (ribosomal protein L10)
- ADAT3 (adenosine deaminase tRNA specific 3)
- RPS27A (ribosomal protein S27a)
- EXOSC5 (exosome component 5)
- IMP4 (IMP U3 small nucleolar ribonucleoprotein 4)
- RPL18A (ribosomal protein L18a)
- COX19 (cytochrome c oxidase assembly factor COX19)
- METTL26 (methyltransferase like 26)
- RPP21 (ribonuclease P subunit p21)
- BOLA2B (bolA family member 2B)
- SLC52A2 (solute carrier family 52 member 2)
- RPS10 (ribosomal protein S10)
- IFRD2 (interferon related developmental regulator 2)
- ZNF511 (zinc finger protein 511)
- NOP16 (NOP16 nucleolar protein)
